# NUDT5

Organism: Homo sapiens
Source: Harmonizome dataset Pathway Commons Protein-Protein Interactions
Set type: interacting protein
Association: protein-protein associations from low-throughput or high-throughput protein-protein interaction data
Measurement: association by data aggregation

nudix (nucleoside diphosphate linked moiety X)-type motif 5. This gene belongs to the Nudix (nucleoside diphosphate linked moiety X) hydrolase superfamily. The encoded enzyme catalyzes the hydrolysis of modified nucleoside diphosphates, including ADP-ribose (ADPR) and 8-oxoGua-containing 8-oxo-dADP and 8-oxo-dGDP. Protein-bound ADP ribose can be hazardous to the cell because it can modify some amino acid residues, resulting in the inhibition of ATP-activated potassium channels. 8-oxoGua is an oxidized form of guanine that can potentially alter genetic information by pairing with adenine and cytosine in RNA. Presence of 8-oxoGua in RNA results in formation of abnormal proteins due to translational errors. [provided by RefSeq, Aug 2013] (NCBI Entrez Gene Database, 11164)

Genes (41):
- CDC27 (cell division cycle 27)
- PRKAB1 (protein kinase AMP-activated non-catalytic subunit beta 1)
- EIF6 (eukaryotic translation initiation factor 6)
- ANAPC7 (anaphase promoting complex subunit 7)
- TRIM47 (tripartite motif containing 47)
- INSR (insulin receptor)
- ANAPC1 (anaphase promoting complex subunit 1)
- GH1 (growth hormone 1)
- KNSTRN (kinetochore localized astrin (SPAG5) binding protein)
- C1orf52 (chromosome 1 open reading frame 52)
- RPA2 (replication protein A2)
- MAD1L1 (mitotic arrest deficient 1 like 1)
- SMURF1 (SMAD specific E3 ubiquitin protein ligase 1)
- TUBG1 (tubulin gamma 1)
- TRAF6 (TNF receptor associated factor 6)
- HNF4A (hepatocyte nuclear factor 4 alpha)
- TOR1AIP1 (torsin 1A interacting protein 1)
- NUDT3 (nudix hydrolase 3)
- BCLAF1 (BCL2 associated transcription factor 1)
- PPP1R12A (protein phosphatase 1 regulatory subunit 12A)
- KIF20A (kinesin family member 20A)
- HSPB9 (heat shock protein family B (small) member 9)
- IKBKE (inhibitor of nuclear factor kappa B kinase subunit epsilon)
- HLA-B (major histocompatibility complex, class I, B)
- UBC (ubiquitin C)
- AHSG (alpha 2-HS glycoprotein)
- ANAPC5 (anaphase promoting complex subunit 5)
- MAPK6 (mitogen-activated protein kinase 6)
- MAD2L1 (mitotic arrest deficient 2 like 1)
- BUB1B (BUB1 mitotic checkpoint serine/threonine kinase B)
- SKA3 (spindle and kinetochore associated complex subunit 3)
- CDC20 (cell division cycle 20)
- ANAPC4 (anaphase promoting complex subunit 4)
- CDC23 (cell division cycle 23)
- CUL1 (cullin 1)
- DNAJA1 (DnaJ heat shock protein family (Hsp40) member A1)
- MCM3AP (minichromosome maintenance complex component 3 associated protein)
- MCC (MCC regulator of Wnt signaling pathway)
- CDC26 (cell division cycle 26)
- FTSJ1 (FtsJ RNA 2'-O-methyltransferase 1)
- RCN1 (reticulocalbin 1)

Link: http://www.ncbi.nlm.nih.gov/gene/11164
